# proximal renal tubular acidosis

Organism: Homo sapiens
Source: Rat Genome Database disease ontology annotations
Evidence codes: IAGP association of genotype and phenotype; ISS sequence or structural similarity

A renal tubular transport disease characterized by an inability of the distal tubule to generate a sufficiently large hydrogen ion gradient between blood and tubular fluid.

Genes annotated directly (3):
- FBN1 (fibrillin 1): IAGP from ClinVar PMID:25741868
- KCNJ10 (potassium inwardly rectifying channel subfamily J member 10): IAGP from ClinVar PMID:24378235
- SLC4A4 (solute carrier family 4 member 4): ISS from MouseDO

Further genes annotated to more specific terms (1):
- SLC44A4 (solute carrier family 44 member 4)

Identifier: DOID:0061165
Synonyms: proximal type RTA; renal tubular acidosis II; type II renal tubular acidosis
Parent terms: is a renal tubular acidosis
Child terms with annotated genes: autosomal recessive proximal renal tubular acidosis (2); proximal renal tubular acidosis-ocular anomaly syndrome (1)
